Disease: glycogen storage disease IV
Species: Drosophila melanogaster
Database: Alliance of Genome Resources disease annotations
Description: A glycogen storage disease that has material basis in homozygous or compound heterozygous mutation in the GBE1 gene, which encodes the glycogen branching enzyme, on chromosome 3p12.
Identifier: DOID:2750
Synonyms: amylopectinoses; amylopectinosis; Andersen's Disease; Andersen Disease; Brancher deficiencies; Brancher Deficiency
Parent terms: is a autosomal recessive disease; is a glycogen storage disease
Evidence codes: IEA electronic annotation

Associated genes (1):
- AGBE (1,4-Alpha-Glucan Branching Enzyme): implicated via orthology, IEA based on GBE1 (Hsa), GLC3 (Sce), Gbe1 (Mmu)
